# CXXC5 (CXXC finger protein 5)

Organism: Homo sapiens
Source: ChEA3 tissue library, osteoblast
Content: genes co-expressed with the factor in samples of this tissue

Co-expressed genes (300):
XPOT, LURAP1L, RHBDD1, WARS1, ZBTB14, KDM1B, CDC42BPA, HGSNAT, PXK, SLC1A5, PSAT1, ZMYND11, TTLL1, TCEA1, KIFAP3, RAPGEF2, PTPRG, CLIP1, CAMSAP2, TMEM43, INO80, EPRS1, PRRX1, ACVR1, IARS1,
FYRD1, BICRAL, TRPA1, JAK2, TMX3, SKI, CLCN3, NR2C2, VPS36, ZNF25, ARHGAP32, KIAA0232, MACO1, LATS1, MAP3K2, CASD1, ZFP69, KIAA1217, CGGBP1, GAREM1, KLF13, OLFML3, GARS1, PABIR1, PNMA1,
MAPK1, POGK, SIK3, ALDH1L2, PDGFRB, HLCS, TMEM260, ASNS, MDFIC, UBTD2, GTF2A1, BRD10, GCC1, ZNF518A, ZCCHC14, SRGAP2C, PCDHGC3, MARF1, VPS26B, ESYT2, KLHL9, ARHGAP21, SP1, MAP1A, ARHGAP35,
ZNF623, KIDINS220, AKAP11, CEP290, LRP11, ZMIZ1, MIA3, CMTR2, SARS1, ZNF621, BAG5, CLCN4, ATRN, TM9SF2, RALGAPB, STAG1, KLF3, EYA2, BACE1, NCOA2, TBC1D5, SOS2, THNSL1, FAM120A, CFAP97,
DUSP18, KLHDC10, PPM1A, PABPC5, URI1, DNAH10OS, WASL, GABPA, MTDH, SHISAL1, SEL1L, RP11-835E18.4, ZNF214, FBXO11, FNBP1, CEBPG, SENP6, SOX6, STK17A, ULK2, NEK1, BMPR2, TMED10, NFE2L2, NBPF1,
KLHL42, RAD50, COG5, NSD3, MARS1, TGFB3, STK24, ZC2HC1A, ROCK2, WASF2, ZNF565, MAP9, FPGT, SPIN1, AGAP1, SLC23A2, GPX8, PDE8A, SLC25A43, MMGT1, GLG1, ZFP62, SH3YL1, DPY19L3, ARHGEF2,
CD109, ZNF770, TNKS, TEAD1, ATF7, PTPN21, DNAJC10, TMX4, SMARCA2, USP25, ALCAM, CTTNBP2NL, HSPG2, NFE2L1, UFL1, WASF1, EFR3A, ZNF521, ARHGEF6, PCDHGB7, GOLIM4, ZNF236, RP11-30L15.4, LPGAT1, ZNF41,
IMPACT, GALNT1, ZFYVE9, SMAD7, ICMT, ELMOD2, FBN1, ARB2A, MYO9A, SPECC1L, STRN, ANKRD50, RNF139, CLOCK, SMIM14, ARMCX2, RNF13, ZFP37, RAB30, PER3, RANBP9, GPCPD1, TUBE1, TMEM267, PAFAH1B1,
GSK3B, DSTYK, BCAT1, PRSS23, PAPSS1, MMAA, RAB10, SMARCAD1, SLC6A9, YY2, PLXNA2, SOS1, MUM1, ICE1, ZNF615, NR1D2, RNF170, FAR1, PHF20L1, ARHGEF10, WIPF1, AUTS2, ZNF827, PLEKHM3, TMEM92,
TSTD2, DNAJC27, C6orf89, FAM20B, ADSS2, ZNF135, SPIRE1, CRTC3, ATG9A, TARBP1, TRAPPC11, LCA5L, ZNF12, PRDM2, ZNF322, TEX36, C22orf23, NR3C1, ZKSCAN1, FAT4, HDAC4, AHNAK, ANO8, ITGB5, MRPS31P5,
ELP1, COL5A1, RAB6A, AC069282.6, DCLK1, SLC1A4, PBRM1, RIMOC1, ELK4, NIBAN1, LTC4S, ZXDB, KBTBD7, TMOD2, FBXL3, HS6ST1, ZNF507, USP40, CTBP2, TRIB3, PRDM4, ADAMTS2, SYT11, AHR, ZNF558,
FHIP2A, TMEM209, MAP4K5, BLTP3A, KRIT1, OLFML1, TMEM268, FOXJ2, PRKD3, QSER1, FER, LNX1, FECH, WDR41, DGKI, RP11-113D6.10, UNC5B, PIGN, ZNF34, UGGT2, PSD2, MBTPS2, SLC39A6, KRAS, IQSEC1
